# xylometazoline

Organism: Rattus norvegicus
Source: DrugCentral

Targets (6):
- Adra1a (adrenoceptor alpha 1A): pIC50 6.24; gpcr
- Adra1b (adrenoceptor alpha 1B): pIC50 6.24; gpcr
- Adra1d (adrenoceptor alpha 1D): pIC50 6.24; gpcr
- Adra2a (adrenoceptor alpha 2A): pIC50 7.64; gpcr
- Adra2b (adrenoceptor alpha 2B): pIC50 7.64; gpcr
- Adra2c (adrenoceptor alpha 2C): pIC50 7.64; gpcr
